Compound: EFLORNITHINE
Species: Homo sapiens
Database: DSigDB
Evidence: PubChem bioassay activity

Targets (1):
- EHMT2 (euchromatic histone lysine methyltransferase 2): Potency 7.0795 uM
